Organism: Canis lupus familiaris
Source: Gene Ontology annotations
Aspect: biological process
Evidence codes: IEA electronic annotation

Genes annotated directly (1):
- MYOCD (myocardin): involved in, IEA

Further genes annotated to more specific terms (50):
- EDNRA (endothelin receptor type A)
- ALPK2 (alpha kinase 2)
- ACVR1 (activin A receptor type 1)
- ISL1 (ISL LIM homeobox 1)
- WNT3A (Wnt family member 3A)
- SMAD4 (SMAD family member 4)
- BMP10 (bone morphogenetic protein 10)
- FHL2 (four and a half LIM domains 2)
- MYLK3 (myosin light chain kinase 3)
- ECE2 (endothelin converting enzyme 2)
- TBX2 (T-box transcription factor 2)
- MESP1 (mesoderm posterior bHLH transcription factor 1)
- SOX17 (SRY-box transcription factor 17)
- LRRC10 (leucine rich repeat containing 10)
- PDGFRA (platelet derived growth factor receptor alpha)
- EDN1 (endothelin 1)
- NEBL (nebulette)
- KDM6B (lysine demethylase 6B)
- ALPK3 (alpha kinase 3)
- SHOX2 (SHOX homeobox 2)
- BMPR1A (bone morphogenetic protein receptor type 1A)
- FHOD3 (formin homology 2 domain containing 3)
- HAND2 (heart and neural crest derivatives expressed 2)
- LOC609612 (folate receptor alpha)
- JAG1 (jagged canonical Notch ligand 1)
- ACTN2 (actinin alpha 2)
- ASB2 (ankyrin repeat and SOCS box containing 2)
- PLEC (plectin)
- HEY2 (hes related family bHLH transcription factor with YRPW motif 2)
- SRF (serum response factor)
- PROX1 (prospero homeobox 1)
- TGFB2 (transforming growth factor beta 2)
- MYH11 (myosin heavy chain 11)
- NOTCH1 (notch receptor 1)
- TTN (titin)
- NEB (nebulin)
- MAML1 (mastermind like transcriptional coactivator 1)
- SIK1 (salt inducible kinase 1)
- TBX5 (T-box transcription factor 5)
- MTOR (mechanistic target of rapamycin kinase)
- IRX3 (iroquois homeobox 3)
- CSRP3 (cysteine and glycine rich protein 3)
- TCAP (titin-cap)
- BMP4 (bone morphogenetic protein 4)
- GREM1 (gremlin 1, DAN family BMP antagonist)
- NKX2-6 (NK2 homeobox 6)
- NRAP (nebulin related anchoring protein)
- GATA6 (GATA binding protein 6)
- PRICKLE1 (prickle planar cell polarity protein 1)
- PDGFRB (platelet derived growth factor receptor beta)

GO term: cardiocyte differentiation
The process in which a relatively unspecialized cell acquires the specialized structural and/or functional features of a cell that will form part of the cardiac organ of an individual.
Identifier: GO:0035051
Synonyms: cardiac cell differentiation; heart cell differentiation
Parent terms: is a cell differentiation; part of heart development
Child terms with annotated genes: cardiac septum cell differentiation (3); cardiac endothelial cell differentiation (3); cardioblast differentiation (7); cardiac cell development (31); cardiac muscle cell differentiation (37); cardiac cell fate commitment (6); cardiac vascular smooth muscle cell differentiation (3); cardiac neural crest cell differentiation involved in heart development (5); endocardial cushion cell differentiation (2)
